receptor internalization
Sus scrofa, Gene Ontology annotations

A receptor-mediated endocytosis process that results in the movement of receptors from the plasma membrane to the inside of the cell. The process begins when cell surface receptors are monoubiquitinated following ligand-induced activation. Receptors are subsequently taken up into endocytic vesicles from where they are either targeted to the lysosome or vacuole for degradation or recycled back to the plasma membrane.

Identifier: GO:0031623
Parent terms: is a receptor-mediated endocytosis
Child terms with annotated genes: G protein-coupled receptor internalization (5); insulin receptor internalization (1); neurotransmitter receptor internalization (5)
Aspect: biological process
Evidence codes: IBA biological aspect of ancestor; IEA electronic annotation; ISS sequence or structural similarity

Genes annotated directly (7):
- ITGB1 (integrin subunit beta 1): involved in, IEA; ISS
- CAV1 (caveolin 1): involved in, ISS
- FCER1G (Fc epsilon receptor Ig): involved in, ISS; IEA
- ITGB2 (integrin subunit beta 2): involved in, ISS
- TFRC (transferrin receptor): involved in, IEA; ISS
- CD9 (CD9 molecule): involved in, ISS
- SYK (spleen associated tyrosine kinase): involved in, IEA; ISS

Genes annotated directly: involved in, IEA (18):
ACKR3, ADM, AP2M1, ARRB2, CALCRL, CD81, CXCL8, GRK2, GRK3, LDLRAP1, LOC102165807, RAB5A, RALA, RALB, RAMP1, SCYL2, SNCA, SNX1

Genes annotated directly: involved in, IBA; IEA (4):
RAMP3, RAMP2, NEDD4, DNM2

Further genes annotated to more specific terms (8):
- AP2B1 (adaptor related protein complex 2 subunit beta 1)
- AP3M1 (adaptor related protein complex 3 subunit mu 1)
- ARRB1 (arrestin beta 1)
- CALY (calcyon neuron specific vesicular protein)
- DRD3 (dopamine receptor D3)
- LMBRD1 (LMBR1 domain containing 1)
- MYO6 (myosin VI)
- SAG (S-antigen visual arrestin)
